thrombotic thrombocytopenic purpura
Homo sapiens, DISEASES (Jensen lab), knowledge channel; confidence from 1 to 5

An acquired, congenital, or familial disorder caused by PLATELET AGGREGATION with THROMBOSIS in terminal arterioles and capillaries. Clinical features include THROMBOCYTOPENIA; HEMOLYTIC ANEMIA; AZOTEMIA; FEVER; and thrombotic microangiopathy. The classical form also includes neurological symptoms and end-organ damage, such as RENAL FAILURE.

Identifier: DOID:10772
Synonyms: congenital microangiopathic hemolytic anemia; congenital thrombotic thrombocytopenic purpura; deficiency of Upshaw factor; familial thrombotic microangiopathy; Familial Thrombotic Thrombocytopenia Purpura; Familial Thrombotic Thrombocytopenic Purpura
Parent terms: is a thrombophilia; is a Thrombocytopenic Purpura

Genes annotated directly (1):
- ADAMTS13 (ADAM metallopeptidase with thrombospondin type 1 motif 13): confidence 5, MedlinePlus
